Asymmetric septal hypertrophy
Homo sapiens, Human Phenotype Ontology gene annotations

Hypertrophic cardiomyopathy with an asymmetrical pattern of hypertrophy, with a predilection for the interventricular septum and myocyte disarray.

Identifier: HP:0001670
Parent terms: is a Hypertrophic cardiomyopathy

Genes with this phenotype in their diseases (13):
- MYL2 (myosin light chain 2): hypertrophic cardiomyopathy 10 (OMIM:608758, 2/7)
- TRIM63 (tripartite motif containing 63): hypertrophic cardiomyopathy 31 (OMIM:621270, 8/16)
- SGSH (N-sulfoglucosamine sulfohydrolase): mucopolysaccharidosis type 3A (OMIM:252900)
- MYH7 (myosin heavy chain 7): hypertrophic cardiomyopathy 1 (OMIM:192600)
- MYOZ2 (myozenin 2): hypertrophic cardiomyopathy 16 (OMIM:613838, 2/8)
- KLHL24 (kelch like family member 24): cardiomyopathy, familial hypertrophic, 29, with polyglucosan bodies (OMIM:620236, 3/8)
- MYH6 (myosin heavy chain 6): hypertrophic cardiomyopathy 1 (OMIM:192600)
- GNS (glucosamine (N-acetyl)-6-sulfatase): mucopolysaccharidosis type 3D (OMIM:252940)
- FHOD3 (formin homology 2 domain containing 3): cardiomyopathy, familial hypertrophic, 28 (OMIM:619402, 35/41)
- HGSNAT (heparan-alpha-glucosaminide N-acetyltransferase): mucopolysaccharidosis type 3C (OMIM:252930)
- CAV3 (caveolin 3): hypertrophic cardiomyopathy 1 (OMIM:192600)
- PRKAG2 (protein kinase AMP-activated non-catalytic subunit gamma 2): hypertrophic cardiomyopathy 6 (OMIM:600858)
- NAGLU (N-acetyl-alpha-glucosaminidase): mucopolysaccharidosis type 3B (OMIM:252920)
